microRNA set: chr11 122099757 122152308
Species: Homo sapiens
Database: miEAA, miRBase Cluster precursor

microRNAs (4):
- hsa-let-7a-2
- hsa-mir-100
- hsa-mir-10526
- hsa-mir-125b-1
